Phenotype: Cutaneous mastocytosis
Organism: Homo sapiens
Source: Human Phenotype Ontology gene annotations
Multifocal dense infiltrates of mast cells in cutaneous tissue.
Identifier: HP:0200151
Parent terms: is a Neoplasm of the skin; is a Mastocytosis

Genes with this phenotype in their diseases (1):
- KIT (KIT proto-oncogene, receptor tyrosine kinase): Pseudoxanthomatous diffuse cutaneous mastocytosis (ORPHA:280794, very frequent); Bullous diffuse cutaneous mastocytosis (ORPHA:280785, very frequent); cutaneous mastocytosis (OMIM:154800)
